Organism: Homo sapiens
Source: singleCellBase
Tissue: Brain

Markers, PMID 31619793 (2):
- ITGAM (integrin subunit alpha M)
- AIF1 (allograft inflammatory factor 1)

Markers, PMID 31042697 (3):
CD74, CSF1R, C3

Markers, PMID 31042697 (3):
- C3 (complement C3)
- CD74 (CD74 molecule)
- CSF1R (colony stimulating factor 1 receptor)

Markers, PMID 31316211 (5):
- CD68 (CD68 molecule)
- CD74 (CD74 molecule)
- FTL (ferritin light chain)
- MSR1 (macrophage scavenger receptor 1)
- P2RY12 (purinergic receptor P2Y12)

Markers, PMID 31375314 (8):
HLA-DQA1 HLA-DRB1 P2RY12 HLA-DPB1 TMEM119 CX3CR1 P2RY13 CD74

Markers, PMID 31375314 (9):
CX3CR1 IFI6 IFIT3 IRF7 ISG15 P2RY12 P2RY13 STAT1 TMEM119

Markers, PMID 31375314 (8):
P2RY13 CX3CR1 CCL2 CXCL10 CXCL11 TMEM119 CCL8 P2RY12

Markers, PMID 31399126 (6):
C3AR1, CD74, CLEC7A, CX3CR1, LCP1, LHFPL2

Markers, PMID 31659342 (2):
P2RY12, CX3CR1

Markers, PMID 32070434 (15):
TMSB4X, HLA-B, C1QA, RNASET2, SRGAP2B, SLC25A37, SAT1, C1QC, SPP1, SLCO2B1, C1QB, CD14, CD74, AIF1, SRGAP2C

Markers, PMID 32070434 (15):
AIF1, C1QA, C1QB, C1QC, CD14, CD74, HLA-B, RNASET2, SAT1, SLC25A37, SLCO2B1, SPP1, SRGAP2B, SRGAP2C, TMSB4X

Markers, PMID 32142123 (3):
- APBB1IP (amyloid beta precursor protein binding family B member 1 interacting protein)
- CSF1R (colony stimulating factor 1 receptor)
- P2RY12 (purinergic receptor P2Y12)

Markers, PMID 32221280 (3):
- C1QA (complement C1q A chain)
- CX3CR1 (C-X3-C motif chemokine receptor 1)
- P2RY12 (purinergic receptor P2Y12)

Markers, PMID 32424074 (24):
A2M, AIF1, C1QB, C1QC, C3, CD74, CSF1R, CX3CR1, GAD2, HLA-DRA, ITGAM, ITGAX, LAPTM5, MBP, MOBP, PCP4, PENK, PTPRC, SLC17A7, SPP1, TAC1, TIAM1, TIMP1, TYROBP

Markers, PMID 32632204 (2):
OLFML3 TMEM119

Markers, PMID 32702314 (8):
- C1QA (complement C1q A chain)
- TMEM119 (transmembrane protein 119)
- BLNK (B cell linker)
- FCGR2A (Fc gamma receptor IIa)
- LAPTM5 (lysosomal protein transmembrane 5)
- HLA-DRA (major histocompatibility complex, class II, DR alpha)
- C1QC (complement C1q C chain)
- CX3CR1 (C-X3-C motif chemokine receptor 1)

Markers, PMID 32961131 (8):
AIF1 C1QA CSF1R CX3CR1 FCGR1A P2RY12 PTPRC TMEM119

Markers, PMID 32989152 (3):
- C3 (complement C3)
- LRMDA (leucine rich melanocyte differentiation associated)
- DOCK8 (dedicator of cytokinesis 8)

Markers, PMID 33298176 (4):
- C1QB (complement C1q B chain)
- CSF1R (colony stimulating factor 1 receptor)
- CX3CR1 (C-X3-C motif chemokine receptor 1)
- HLA-DRA (major histocompatibility complex, class II, DR alpha)

Cell type: Microglia cells, Brain
Subtypes: MHC class II cells
Papers: Organoid single-cell genomic atlas uncoversHuman-specific features of brain development | Single-cell transcriptomic analysis of Alzheimer's disease | Neuronal vulnerability and multilineage diversity in multiple sclerosis | Development of a Chimeric Model to Study and Manipulate Human Microglia In Vivo | A single-nuclei RNA sequencing study of Mendelian and sporadic AD in the Human brain
